Organism: Macaca mulatta
Source: Gene Ontology annotations
Aspect: biological process
Evidence codes: IEA electronic annotation

Genes annotated directly (3):
- ERCC1 (ERCC excision repair 1, endonuclease non-catalytic subunit): involved in, IEA
- XRCC1 (X-ray repair cross complementing 1): involved in, IEA
- ERCC4 (ERCC excision repair 4, endonuclease catalytic subunit): involved in, IEA

GO term: negative regulation of protection from non-homologous end joining at telomere
Any process that stops, prevents or reduces the frequency, rate or extent of protection from non-homologous end joining at telomere.
Identifier: GO:1905765
Synonyms: down regulation of protection from NHEJ-mediated telomere fusion; down regulation of protection from non-homologous end joining at telomere; down-regulation of protection from NHEJ-mediated telomere fusion; down-regulation of protection from non-homologous end joining at telomere; downregulation of protection from NHEJ-mediated telomere fusion; downregulation of protection from non-homologous end joining at telomere
Parent terms: is a negative regulation of telomere capping; is a negative regulation of telomere maintenance in response to DNA damage; is a regulation of protection from non-homologous end joining at telomere
Regulates: negatively regulates protection from non-homologous end joining at telomere
